Organism: Mus musculus (genes given as human orthologs)
Source: Harmonizome dataset MPO Gene-Phenotype Associations
Set type: phenotype
Association: gene-phenotype associations from phenotyping studies of knockout mice
Measurement: association by various assays depending on phenotype

Genes (8):
- WDR83 (WD repeat domain 83)
- THBS1 (thrombospondin 1)
- DNASE1 (deoxyribonuclease 1)
- SMAD3 (SMAD family member 3)
- DAPK1 (death associated protein kinase 1)
- SOSTDC1 (sclerostin domain containing 1)
- PARP1 (poly(ADP-ribose) polymerase 1)
- AGTR2 (angiotensin II receptor type 2)

Set: decreased kidney apoptosis
decrease in the number of cells of the kidney undergoing programmed cell death (Mammalian Phenotype Ontology, MP_0011371)
Link: http://www.informatics.jax.org/searches/Phat.cgi?id=MP:0011371
